# MTF1 (metal regulatory transcription factor 1)

Organism: Homo sapiens
Source: ChEA3 tissue library, hematopoietic
Content: genes co-expressed with the factor in samples of this tissue

Co-expressed genes (300):
SEPTIN14P21, KIR2DL4, NANOGP6, RP11-158M2.6, CNTNAP3P1, KRT8P22, RP11-598D12.4, TRRAP, RIIAD1, RP11-583F24.4, RPS26P55, RP13-213K19.1, RP11-277P12.6, OR7E1P, SIRPG, TRIM14, SEPSECS, RPL12P40, NXT2, CKAP2P1, SEPTIN14P2, RP3-401D24.1, ZNF318, RPL21P13, AP000568.2,
GLT8D2, PRDX3P2, ITGAX, ARAP2, RP11-182N22.7, CD300LB, HMCES, FOXN2, HMGB1P16, RP4-733B9.1, RP11-760D2.4, RP11-183C12.1, CD163L1, SLC6A10P, HADHAP1, RP11-229A12.2, RP3-407E4.4, RP11-763B22.3, ZNF148, C8orf58, DTX4, TJP3, LACTB, RP1-241P17.4, KLRC2,
KLRC4-KLRK1, GRPEL1, FAHD2CP, GPS2P1, SRSF3, C6orf62, IFIT2, KDM7A, ARL11, DDHD2, KIF2B, ZNF276, SLC68A1, BICRAL, RITA1, GPR153, P2RY13, CHMP3, IGSF6, AC078899.1, S100A8, ANXA2P1, CEP85, S100P, CWF19L1,
RP11-438L7.3, RP11-578O24.2, ADGRG3, AFG3L2P1, LOXHD1, GPR84, SERTAD3, RANP6, SIRPB1, CRACDL, BST1, SNX1, ITGAM, NPM1P32, AC138645.2, IPCEF1, BPI, CDA, ARG1, CYBB, MNDA, FCAR, LRRC4, GLT1D1, MYD88,
RP11-108M9.5, NCF2, MCEMP1, HSP90AA6P, SCFD1, ITPRIP, IFIH1, SAP30BP, MEGF9, IGBP1P3, PADI4, RPS27P25, EIF1P4, CACYBPP2, FCN1, CIAPIN1P, ZNF347, ITFG1, SIGLEC5, BCL6, GCA, SIGLEC14, PLBD1, CLEC4D, DOCK11P1,
CSGALNACT2, FOXH1, ANXA3, FGR, C5AR1, RPL23AP62, ST13P11, CDHR2, LTF, S100A9, IER3IP1, OR4F13P, MBD1, PMAIP1, LIPN, KLRC3, ARRB2, STAMBPL1, FRAT1, CYP4F3, IL18RAP, B4GALT5, C1orf162, ANXA2P2, ARL3,
CTSW, GORAB, EMB, MXD1, PGLYRP1, DAZAP2, ALOX5AP, ORM1, SNX18, ARMCX6, RP11-115C21.4, RAB31, RAB27A, RPL21P42, ZNF235, TNFAIP2, STX11, CEACAM3, FYB1, FPR1, HP, AC006335.2, LYZ, HK3, CRBN,
FCER1G, RPS6P21, PADI2, RPL35AP19, RP11-506B6.5, UNC119, PLEKHF2, SERPINA1, NLRC4, TMEM50B, RP3-408N23.4, DEFA8P, MED28P2, LILRA6, ZFAND2A, ATOSB, SLPI, CEACAM6, RBBP4P1, PLSCR1, SIRPD, TAB1, COX20P1, OR7E148P, C3AR1,
RGL4, DPYSL2, ELF1, THEMIS2, CRISP3, CTSS, CSF3R, ACSL1, PEX12P1, CLEC12A, SEMA3A, AQP9, OR52K3P, LCN2, RP11-416H1.1, AKAP17BP, CTD-2583A14.11, AMZ2P2, LILRA3, RP13-383K5.4, BLOC1S1, SNX29P1, NLRP9P1, GPR31, RPS29P6,
TLR2, AEN, EVI2B, ORM2, PRKCD, SMCHD1, CDC40, MMP25, MGAM, SP140, HNRNPCP1, IVNS1ABP, ABCA13, DYSF, IL1RN, LITAF, RPS2P35, EPS15L1, ABTB1, RP11-361F15.5, LRRK2, RP11-941H19.1, RPF1, NDUFB1P2, TMEM170B,
TMEM108, NFAM1, DEFA1, TLR8, TRIM62, TPP1, STX3, ZNF831, RAB8A, S100A12, AMPD3, LIPM, OR7E46P, HLA-DRB4, GLG1, EPG5, RP11-588L15.1, HLA-C, MIS18BP1, CDKN2D, RP3-393E18.1, CAMP, PXN, BAK1, NFATC2,
AP000343.1, OXR1, SIRT2, MYO1F, AC018755.18, KIR3DL3, RPS10P5, CCPG1, VNN2, TMBIM6, ADGRE3, RP11-379K17.9, BCL2A1, NFKBIZ, ITGB2, GPS2, ANKRD34B, IRS2, CADM2, TLR4, AP5B1, RP11-715J22.1, GPR22, SLC15A3, USP28
